Structure: prow
Species: Drosophila melanogaster
Database: Alliance of Genome Resources curated wild-type expression
Description: Anteriormost and superior synaptic neuropil domain below the esophagus (Ito et al., 2014). It lies inferior and anterior to the opening of the esophageal foramen (Ito et al., 2014). It houses the superior pharyngeal sensory center (SPhS), containing the terminals of peripheral axons from the pharyngeal nerve (Ito et al., 2014). It forms the ventral part of the tritocerebrum, developing from the ventromedial domain of the larval tritocerebrum (Hartenstein et al., 2018).
Identifier: FBbt:00040051
Synonyms: PRW; TRv; ventral tritocerebrum
Parent terms: is a synaptic neuropil domain; part of adult tritocerebrum; part of adult periesophageal neuropils; part of adult subesophageal zone

Genes expressed here (9):
- beat-Vc (beaten path Vc): (adult stage, in situ reporter)
- btd (buttonhead): (adult stage, in situ reporter)
- Dh31 (Diuretic hormone 31): (adult stage, in situ reporter)
- Dh44 (Diuretic hormone 44): (adult stage, in situ reporter) PMID:26896569; (adult stage, in situ reporter); 1 more
- dnc (dunce): (adult stage, in situ reporter)
- Dop1R1 (Dopamine 1-like receptor 1): (adult stage, in situ reporter) PMID:27760793
- Gfrl (Glial cell line-derived neurotrophic family receptor-like): (adult stage, in situ reporter)
- Oamb (Octopamine receptor in mushroom bodies): (adult stage, in situ reporter)
- Vmat (Vesicular monoamine transporter): (adult stage, in situ reporter)
